# Aldosterone-regulated sodium reabsorption

Organism: Mus musculus
Source: miEAA, KEGG mature

microRNAs (114):
- mmu-miR-297a-5p
- mmu-miR-697
- mmu-miR-133a-3p
- mmu-miR-15a-5p
- mmu-miR-3074-2-3p
- mmu-miR-20b-5p
- mmu-miR-3082-5p
- mmu-miR-3470b
- mmu-miR-208a-5p
- mmu-miR-692
- mmu-miR-1897-5p
- mmu-miR-3064-3p
- mmu-miR-882
- mmu-miR-466e-3p
- mmu-miR-1936
- mmu-miR-9-5p
- mmu-miR-340-5p
- mmu-miR-17-5p
- mmu-miR-329-3p
- mmu-miR-124-3p
- mmu-miR-3095-5p
- mmu-miR-467g
- mmu-miR-878-5p
- mmu-miR-136-5p
- mmu-miR-669b-5p
- mmu-miR-223-3p
- mmu-miR-466o-3p
- mmu-miR-324-3p
- mmu-miR-1b-5p
- mmu-miR-466i-3p
- mmu-miR-3090-5p
- mmu-miR-669a-3p
- mmu-miR-34b-5p
- mmu-miR-5126
- mmu-miR-24-3p
- mmu-miR-129-1-3p
- mmu-miR-139-5p
- mmu-miR-377-3p
- mmu-miR-5101
- mmu-miR-466d-3p
- mmu-miR-495-3p
- mmu-miR-26a-5p
- mmu-miR-126a-5p
- mmu-miR-539-3p
- mmu-miR-466n-3p
- mmu-miR-29b-3p
- mmu-miR-383-5p
- mmu-miR-18a-5p
- mmu-miR-203-3p
- mmu-miR-7a-2-3p
- mmu-miR-466p-3p
- mmu-miR-466i-5p
- mmu-miR-145a-5p
- mmu-miR-5110
- mmu-miR-96-3p
- mmu-miR-669f-3p
- mmu-miR-758-3p
- mmu-miR-669m-3p
- mmu-miR-362-3p
- mmu-miR-5123
- mmu-miR-129-2-3p
- mmu-miR-741-3p
- mmu-miR-669a-3-3p
- mmu-miR-346-3p
- mmu-miR-190a-5p
- mmu-miR-1192
- mmu-miR-466f-3p
- mmu-miR-151-5p
- mmu-miR-466k
- mmu-miR-378a-3p
- mmu-miR-873a-5p
- mmu-miR-29a-3p
- mmu-miR-93-5p
- mmu-miR-5116
- mmu-miR-20a-5p
- mmu-miR-126a-3p
- mmu-miR-155-5p
- mmu-miR-1a-3p
- mmu-miR-106a-5p
- mmu-miR-3065-5p
- mmu-miR-541-5p
- mmu-miR-185-5p
- mmu-miR-876-5p
- mmu-miR-3071-5p
- mmu-miR-425-5p
- mmu-miR-466d-5p
- mmu-miR-466l-5p
- mmu-miR-181a-5p
- mmu-miR-466l-3p
- mmu-miR-466a-3p
- mmu-miR-19b-3p
- mmu-miR-7a-1-3p
- mmu-miR-143-3p
- mmu-miR-466b-3p
- mmu-miR-466m-3p
- mmu-miR-297b-3p
- mmu-miR-467f
- mmu-miR-712-5p
- mmu-miR-381-3p
- mmu-miR-3969
- mmu-miR-3086-3p
- mmu-miR-7b-5p
- mmu-miR-1264-3p
- mmu-miR-342-3p
- mmu-miR-135a-5p
- mmu-miR-669o-3p
- mmu-miR-103-3p
- mmu-miR-3473a
- mmu-miR-494-3p
- mmu-miR-106b-5p
- mmu-miR-466c-3p
- mmu-miR-362-5p
- mmu-miR-5125
- mmu-miR-344f-3p
